Relations of Homo sapiens IL7 in curated interaction databases, through Pathway Commons

IL7 interacts with APP (BioGRID) [PMID 21832049]; ATF6 (BioGRID) [PMID 33961781]; ATF6B (BioGRID) [PMID 33961781]; CEBPE (IntAct/BioGRID) [PMID 21988832]; DDX39A (BioGRID) [PMID 32393512]; FBXO7 (BioGRID) [PMID 27503909]; IL2RG (BIND/IntAct/DIP/HPRD) [PMID 8128231, 8266077, 9371812, 11858939]; IL7R (BIND/IntAct/DIP/HPRD) [PMID 1558969, 2317865, 8266077, 8409434, 11858939, 17909291 and 1 more]; NOTCH3 (BioGRID) [PMID 33961781]; QKI (BioGRID) [PMID 33961781]; ZMPSTE24 (BioGRID) [PMID 33961781].